Organism: Homo sapiens
Source: singleCellBase
Tissue: Blood

Markers, PMID 33059525 (4):
SOX2 POU5F1 SSEA4 TRA-1-81

Cell type: Pluripotency cells, Blood
Papers: Single-Cell Transcriptomics of Engineered Cardiac Tissues From Patient-Specific Induced Pluripotent Stem Cell_Derived Cardiomyocytes Reveals Abnormal Developmental Trajectory and Intrinsic Contractile Defects in Hypoplastic Right Heart Syndrome
